CELSR2 (Homo sapiens): relations recorded in curated interaction databases

CELSR2 interacts with ADAMTS13 (BioGRID) [PMID 33961781]; ADAMTS17 (BioGRID) [PMID 33961781]; ARL4D (BioGRID) [PMID 33961781]; C17orf78 (BioGRID) [PMID 33961781]; C2CD4A (BioGRID) [PMID 33961781]; C2CD4B (BioGRID) [PMID 33961781]; CBLN4 (BioGRID) [PMID 33961781]; CC2D1B (BioGRID) [PMID 33961781]; CD160 (BioGRID) [PMID 33961781]; CD7 (BioGRID) [PMID 33961781]; CD9 (IntAct) [PMID 26686862]; CDH16 (BioGRID) [PMID 33961781]; CDH8 (BioGRID) [PMID 33961781]; CDHR4 (BioGRID) [PMID 33961781]; CEACAM21 (BioGRID) [PMID 33961781]; CIT (BioGRID) [PMID 31586073]; CMA1 (BioGRID) [PMID 33961781]; CREB3L3 (BioGRID) [PMID 33961781]; CRK (IntAct) [PMID 17474147]; CSTL1 (BioGRID) [PMID 33961781]; DCANP1 (BioGRID) [PMID 33961781]; DDX39A (IntAct/BioGRID) [PMID 26186194, 28514442]; DHFR (BioGRID) [PMID 33961781]; DKKL1 (IntAct/BioGRID) [PMID 28514442, 33961781]; DTWD2 (IntAct/BioGRID) [PMID 26186194, 28514442, 33961781].
CELSR2 interacts with EDA (BioGRID) [PMID 33961781]; EHBP1 (BioGRID) [PMID 33961781]; FBXO10 (BioGRID) [PMID 33961781]; FBXO6 (BioGRID) [PMID 33961781]; FCGR1A (BioGRID) [PMID 33961781]; FGFRL1 (IntAct/BioGRID) [PMID 28514442, 33961781]; FLRT1 (BioGRID) [PMID 33961781]; FNDC11 (BioGRID) [PMID 33961781]; GARS1 (IntAct/HPRD) [PMID 16169070]; GPBAR1 (BioGRID) [PMID 33961781]; GPR173 (BioGRID) [PMID 33961781]; HRAS (BioGRID) [PMID 30639242]; IL27RA (IntAct/BioGRID) [PMID 28514442]; IL5RA (BioGRID) [PMID 33961781]; KLF6 (IntAct/HPRD) [PMID 16169070]; KLK15 (BioGRID) [PMID 33961781]; KLK5 (BioGRID) [PMID 26186194, 33961781]; KRAS (BioGRID) [PMID 34079125]; LAG3 (BioGRID) [PMID 33961781]; LCA5 (IntAct/BioGRID) [PMID 26638075]; LGALS1 (BioGRID) [PMID 33961781]; LY86 (BioGRID) [PMID 33961781]; LYPD6 (IntAct/BioGRID) [PMID 26186194, 28514442, 33961781]; MCM5 (BioGRID) [PMID 33961781]; MKRN2 (BioGRID) [PMID 32460013].
CELSR2 interacts with NAA11 (BioGRID) [PMID 33961781]; NAALADL2 (IntAct/BioGRID) [PMID 26186194, 28514442, 33961781]; NCK1 (IntAct) [PMID 17474147]; NCR3 (BioGRID) [PMID 33961781]; NRAS (BioGRID) [PMID 30639242]; NUP210P1 (BioGRID) [PMID 33961781]; NXPH2 (IntAct/BioGRID) [PMID 26186194, 28514442, 33961781]; NXPH3 (BioGRID) [PMID 33961781]; PCDH12 (IntAct/BioGRID) [PMID 28514442, 33961781]; PCDH20 (IntAct/BioGRID) [PMID 28514442, 33961781]; PCDHGB1 (IntAct/BioGRID) [PMID 28514442, 33961781]; PHF10 (IntAct/HPRD) [PMID 16169070]; PRG2 (BioGRID) [PMID 33961781]; PSG8 (IntAct/BioGRID) [PMID 28514442, 33961781]; RBPJL (BioGRID) [PMID 33961781]; RPL23 (BioGRID) [PMID 33961781]; RPL28 (IntAct/BioGRID) [PMID 28514442]; RPS14P3 (BioGRID) [PMID 33961781]; RYK (BioGRID) [PMID 21875946, 33961781]; S1PR4 (BioGRID) [PMID 33961781]; SAP18 (BioGRID) [PMID 33961781]; SEC62 (BioGRID) [PMID 34079125]; SIRPD (BioGRID) [PMID 33961781]; SIRT6 (IntAct/BioGRID) [PMID 28514442]; SOCS1 (BioGRID) [PMID 33961781].
CELSR2 interacts with SOCS7 (BioGRID) [PMID 33961781]; SPSB2 (BioGRID) [PMID 33961781]; SPSB4 (BioGRID) [PMID 33961781]; SRC (IntAct) [PMID 17474147]; SSX6P (BioGRID) [PMID 33961781]; ST8SIA4 (IntAct/BioGRID) [PMID 28514442, 33961781]; STX4 (BioGRID) [PMID 34079125]; STX7 (BioGRID) [PMID 34079125]; TACSTD2 (BioGRID) [PMID 33961781]; TGOLN2 (BioGRID) [PMID 35696571]; TMEM30B (IntAct/BioGRID) [PMID 28514442, 33961781]; TNF (BioGRID) [PMID 26186194]; TOP3B (BioGRID) [PMID 35748872]; TSPAN15 (BioGRID) [PMID 33961781]; TSPAN5 (BioGRID) [PMID 33961781]; UPK2 (BioGRID) [PMID 33961781]; USP36 (IntAct/BioGRID) [PMID 26186194, 28514442, 33961781]; VAPB (IntAct/BioGRID) [PMID 28514442, 33961781]; VIRMA (BioGRID) [PMID 29507755]; XAGE1A (IntAct/BioGRID) [PMID 28514442]; XAGE1B (IntAct/BioGRID) [PMID 28514442]; ZBBX (IntAct/BioGRID) [PMID 28514442, 33961781]; ZNF252P-AS1 (BioGRID) [PMID 33961781].